CDKN1C (Homo sapiens): relations recorded in MSigDB transcription factor motif sets

CDKN1C has its expression controlled by CEBPA; E2F1; FOXC1; FOXF2; FOXO1; FOXO3; FOXO4; LEF1; PAX4; SRY; TCF3.